# positive regulation of growth

Organism: Rattus norvegicus
Source: Gene Ontology annotations
Aspect: biological process
Further genes annotated only to more specific terms: 320
Evidence codes: IDA direct assay; IEA electronic annotation; IMP mutant phenotype; ISO sequence orthology; ISS sequence or structural similarity

Any process that activates or increases the rate or extent of growth, the increase in size or mass of all or part of an organism.

Genes annotated directly (10):
- Zpr1 (ZPR1 zinc finger): involved in, ISO
- Ghsr (growth hormone secretagogue receptor): involved in, IMP PMID:12045256
- Wfs1 (wolframin ER transmembrane glycoprotein): involved in, IEA; ISO
- Ahi1 (Abelson helper integration site 1): involved in, ISO
- Ppm1f (protein phosphatase, Mg2+/Mn2+ dependent, 1F): involved in, ISS; IEA; ISO
- Gh1 (growth hormone 1): involved in, IMP PMID:8398130; IEA
- Igfbp2 (insulin-like growth factor binding protein 2): involved in, ISO
- Ghrl (ghrelin and obestatin prepropeptide): involved in, IDA PMID:12960077
- Tfcp2l1 (transcription factor CP2-like 1): acts upstream of or within, ISO
- Igf1 (insulin-like growth factor 1): involved in, IEA

Identifier: GO:0045927
Synonyms: up regulation of growth; up-regulation of growth; upregulation of growth
Parent terms: is a regulation of growth; is a positive regulation of biological process
Regulates: positively regulates growth
Child terms with annotated genes: positive regulation of cell growth (204); positive regulation of growth rate (4); positive regulation of developmental growth (239)
